# negative regulation of cellular response to hypoxia

Organism: Bos taurus
Source: Gene Ontology annotations
Aspect: biological process
Evidence codes: IEA electronic annotation

Any process that stops, prevents or reduces the frequency, rate or extent of cellular response to hypoxia.

Genes annotated directly (1):
- DDAH1 (dimethylarginine dimethylaminohydrolase 1): involved in, IEA

Further genes annotated to more specific terms (2):
EGLN1, HYOU1

Identifier: GO:1900038
Synonyms: down regulation of cellular response to hypoxic stress; down regulation of cellular response to lowered oxygen tension; down-regulation of cellular response to hypoxic stress; down-regulation of cellular response to lowered oxygen tension; downregulation of cellular response to hypoxic stress; downregulation of cellular response to lowered oxygen tension
Parent terms: is a negative regulation of cellular process; is a negative regulation of response to stimulus; is a regulation of cellular response to hypoxia
Regulates: negatively regulates cellular response to hypoxia
Child terms with annotated genes: negative regulation of hypoxia-inducible factor-1alpha signaling pathway (1); negative regulation of hypoxia-induced intrinsic apoptotic signaling pathway (1)
